negative regulation of epithelial cell differentiation (GO:0030857)
Homo sapiens, miEAA, GO Annotations mature

microRNAs (2):
hsa-miR-18b-5p, hsa-miR-518b
